# Methyclothiazide Action Pathway

Organism: Mus musculus
Source: PathWhiz, Enrichment Map gene sets
Note: members projected from human orthologs

Genes (27):
Atp1a1, Slc7a7, Slc14a2, Slc3a2, Scnn1g, Nr3c2, Atp1a3, Atp1a2, Slc1a1, Slc12a3, Slc7a8, Scnn1b, Atp1b1, Slc38a4, Clcnkb, Atp1b2, Slc7a5, Scnn1a, Slc7a9, Slc3a1, Slc22a6, Slc12a6, Atp1b3, Slc12a1, Slc22a2,
Slc6a20a, Slc7a6

Identifier: PW000327
